Conasprella longurionis: curated Gene Ontology annotations
Source: UniProt-GOA
Evidence codes: EXP inferred from experiment

extracellular region (cellular component, GO:0005576)
- X1WB75 (Alpha-conotoxin Lo1a): located in, EXP PMID:24567324
- P0DOZ1 (Conotoxin Lo6/7b): located in, EXP PMID:27801785
- P0DOZ0 (Conotoxin Lo6/7a): located in, EXP PMID:27801785
